Organism: Homo sapiens
Source: Enrichr library Rummagene transcription factors
Set type: gene sets mined from supplementary tables of open-access papers
Resource: https://rummagene.com/

Genes (26):
- ACADL (acyl-CoA dehydrogenase long chain)
- ARSB (arylsulfatase B)
- ATP6V0D1 (ATPase H+ transporting V0 subunit d1)
- BHMT2 (betaine--homocysteine S-methyltransferase 2)
- CDH1 (cadherin 1)
- CPS1 (carbamoyl-phosphate synthase 1)
- CTCF (CCCTC-binding factor)
- DMGDH (dimethylglycine dehydrogenase)
- EDC4 (enhancer of mRNA decapping 4)
- FAM13C (family with sequence similarity 13 member C)
- IGFBP2 (insulin like growth factor binding protein 2)
- IGFBP5 (insulin like growth factor binding protein 5)
- KCNJ16 (potassium inwardly rectifying channel subfamily J member 16)
- KCNJ2 (potassium inwardly rectifying channel subfamily J member 2)
- LCAT (lecithin-cholesterol acyltransferase)
- PEX26 (peroxisomal biogenesis factor 26)
- PRMT7 (protein arginine methyltransferase 7)
- PRODH (proline dehydrogenase 1)
- RPL37A (ribosomal protein L37a)
- RPL37AP8 (ribosomal protein L37a pseudogene 8)
- SLC16A9 (solute carrier family 16 member 9)
- SLC25A1 (solute carrier family 25 member 1)
- SLC7A6 (solute carrier family 7 member 6)
- SLC7A6OS (solute carrier family 7 member 6 opposite strand)
- SMPD3 (sphingomyelin phosphodiesterase 3)
- ZFP90 (ZFP90 zinc finger protein)

Set: PMC4287344-pgen.1004835.s007.xls-exome Sequence ERF GWAS-GENE ERF
Study: PMC4287344
